Set: mdm2
Organism: Homo sapiens
Source: Harmonizome dataset GeneRIF Biological Term Annotations
Set type: biological term
Association: gene-biological term associations from literature-supported statements describing functions of genes
Measurement: association by literature curation
MDM2 proto-oncogene, E3 ubiquitin protein ligase. This gene encodes a nuclear-localized E3 ubiquitin ligase. The encoded protein can promote tumor formation by targeting tumor suppressor proteins, such as p53, for proteasomal degradation. This gene is itself transcriptionally-regulated by p53. Overexpression or amplification of this locus is detected in a variety of different cancers. There is a pseudogene for this gene on chromosome 2. Alternative splicing results in a multitude of transcript variants, many of which may be expressed only in tumor cells. [provided by RefSeq, Jun 2013] (NCBI Entrez Gene Database, 4193)

Genes (229):
ABL1 AICDA AKT1 ALDH2 ALK ANAPC2 APEX1 APOC3 AR ARF1 ARIH2 ARL11 ARR3 ARRB1 ARRB2 ATM AURKA BAX BCL2 BCL2L1 BIRC3 BRCA1 BRCA2 BTRC CAMK2N2
CASP2 CBL CCNA2 CCND1 CCND2 CDK2 CDK4 CDK9 CDKN1A CDKN1B CDKN2A CDX2 CEP164 CHEK2 CHUK COP1 COPS5 CREB1 CSNK1A1 CSNK2A1 CTSB DAXX DDB2 DDX24 DHFR
DMD DNAJB1 DNMT3A DSC1 DSC2 DSC3 E2F1 EGFR EHMT1 EIF4E EP300 ERBB4 ESR2 EZH2 FAM3B FGFR3 FHIT FKBP3 FOXO1 FOXO3 FOXO4 FUBP1 FYRD1 GADD45A GLI1
GMCL1 GNL3 GNL3L GSK3B GTSE1 HDAC1 HIF1A HIPK2 HMGA2 HNRNPK HRAS HSP90AA1 HSPA4 HSPA5 HUWE1 IGF1R IKBKB ITCH JAK2 KAT2B KAT5 MAPK10 MAPK7 MAPK8 MDC1
MDM2 MDM4 MED1 MET MIR143 MIR145 MIR17 MIR192 MIR194-1 MIR215 MIR34B MIR605 MKI67 MLH1 MMP9 MTBP MTOR MYBL2 MYC MYCN NBN NEDD4 NEDD8 NFATC2 NFE2L2
NFKB1 NKX2-1 NOLC1 NOTCH1 NQO1 NR0B2 NR4A1 NTN1 NUMB PAK6 PDE4D PDLIM7 PIAS1 PIK3CG PIM1 PITX1 PLK1 PML POLDIP2 POLH PPIB PPM1D PPP1R10 PPP1R13B PPP2R2B
PRKDC PSMD4 PTEN PTGS2 PTP4A3 RAD23B RAD51 RANBP2 RASSF1 RASSF6 RB1 RBM38 RCHY1 RELA REST RFFL RFWD3 RNF34 RPL11 RPL26 RPL29 RPL30 RPL5 RPS27 RPS27A
RPS3 RPS6KB1 RPS7 RYBP S100A1 S100A2 S100A4 S100A6 S100B SCYL1 SDC4 SENP2 SENP8 SFN SGCA SGK1 SIRT2 SIRT3 SKI SMO SNAI2 SSB STX6 SUMO1 SUV39H1
TAF1 TGFB1 TP53 TP53BP2 TP63 TP73 TRIM13 TRIM5 TRIM8 TRRAP TSG101 TSPAN31 UBC UBE2A UBE2B UBE2D2 UBE2D3 UCHL1 USP2 USP22 USP33 USP5 USP7 VEGFA XPC
XRCC5 YWHAB YY1 ZKSCAN4
